Set: ciliary
Species: Homo sapiens
Database: Harmonizome dataset GeneRIF Biological Term Annotations
Set type: biological term
Association: gene-biological term associations from literature-supported statements describing functions of genes
Measurement: association by literature curation

Genes (129):
- SNTN (sentan, cilia apical structure protein)
- CNTF (ciliary neurotrophic factor)
- DNAI1 (dynein axonemal intermediate chain 1)
- LIF (LIF interleukin 6 family cytokine)
- FBN2 (fibrillin 2)
- CFAP221 (cilia and flagella associated protein 221)
- DRC1 (dynein regulatory complex subunit 1)
- LIFR (LIF receptor subunit alpha)
- OFD1 (OFD1 centriole and centriolar satellite protein)
- NOS3 (nitric oxide synthase 3)
- NTRK2 (neurotrophic receptor tyrosine kinase 2)
- RAB8A (RAB8A, member RAS oncogene family)
- DNAH7 (dynein axonemal heavy chain 7)
- GLI3 (GLI family zinc finger 3)
- CCDC40 (coiled-coil domain 40 molecular ruler complex subunit)
- IL6ST (interleukin 6 cytokine family signal transducer)
- LTBP2 (latent transforming growth factor beta binding protein 2)
- DNAH11 (dynein axonemal heavy chain 11)
- NEWENTRY
- DNAAF11 (dynein axonemal assembly factor 11)
- PRDX1 (peroxiredoxin 1)
- ARL13B (ARF like GTPase 13B)
- KIF7 (kinesin family member 7)
- AURKA (aurora kinase A)
- RAN (RAN, member RAS oncogene family)
- WDR19 (WD repeat domain 19)
- WDR35 (WD repeat domain 35)
- NPHP4 (nephrocystin 4)
- B9D1 (B9 domain containing 1)
- PRKACA (protein kinase cAMP-activated catalytic subunit alpha)
- NGFR (nerve growth factor receptor)
- FBN1 (fibrillin 1)
- FCGRT (Fc gamma receptor and transporter)
- HMMR (hyaluronan mediated motility receptor)
- NTRK3 (neurotrophic receptor tyrosine kinase 3)
- NFKBIA (NFKB inhibitor alpha)
- FOXJ1 (forkhead box J1)
- MMP2 (matrix metallopeptidase 2)
- SHH (sonic hedgehog signaling molecule)
- OPRK1 (opioid receptor kappa 1)
- DRD1 (dopamine receptor D1)
- MAGI2 (membrane associated guanylate kinase, WW and PDZ domain containing 2)
- DYNC2I2 (dynein 2 intermediate chain 2)
- AKAP14 (A-kinase anchoring protein 14)
- IFT46 (intraflagellar transport 46)
- DISC1 (DISC1 scaffold protein)
- RER1 (retention in endoplasmic reticulum sorting receptor 1)
- BDKRB2 (bradykinin receptor B2)
- DNAAF2 (dynein axonemal assembly factor 2)
- KIZ (kizuna centrosomal protein)
- AK7 (adenylate kinase 7)
- SUFU (SUFU negative regulator of hedgehog signaling)
- ADCY10 (adenylate cyclase 10)
- DYNLT2 (dynein light chain Tctex-type 2)
- VHL (von Hippel-Lindau tumor suppressor)
- RTTN (rotatin)
- NEK1 (NIMA related kinase 1)
- C1QTNF5 (C1q and TNF related 5)
- RSPH1 (radial spoke head component 1)
- DNAH5 (dynein axonemal heavy chain 5)
- DYNLT1 (dynein light chain Tctex-type 1)
- LCA5 (lebercilin LCA5)
- ZMYND10 (zinc finger MYND-type containing 10)
- TMEM231 (transmembrane protein 231)
- SSX2IP (SSX family member 2 interacting protein)
- DNAH1 (dynein axonemal heavy chain 1)
- PTGER4 (prostaglandin E receptor 4)
- DNAH8 (dynein axonemal heavy chain 8)
- ROPN1 (rhophilin associated tail protein 1)
- SNX10 (sorting nexin 10)
- DRD2 (dopamine receptor D2)
- NEDD9 (neural precursor cell expressed, developmentally down-regulated 9)
- DNAAF4 (dynein axonemal assembly factor 4)
- PACS1 (phosphofurin acidic cluster sorting protein 1)
- HAVCR1 (hepatitis A virus cellular receptor 1)
- PKD2 (polycystin 2, transient receptor potential cation channel)
- NEK8 (NIMA related kinase 8)
- RSPH9 (radial spoke head component 9)
- RFX3 (regulatory factor X3)
- GJA1 (gap junction protein alpha 1)
- NTRK1 (neurotrophic receptor tyrosine kinase 1)
- DRD5 (dopamine receptor D5)
- PLEKHA7 (pleckstrin homology domain containing A7)
- GNGT1 (G protein subunit gamma transducin 1)
- EDN1 (endothelin 1)
- CA12 (carbonic anhydrase 12)
- FAM161A (FAM161 centrosomal protein A)
- DNAAF19 (dynein axonemal assembly factor 19)
- MYOC (myocilin)
- CEP19 (centrosomal protein 19)
- JADE1 (jade family PHD finger 1)
- RSPH4A (radial spoke head component 4A)
- PTGER2 (prostaglandin E receptor 2)
- VDAC3 (voltage dependent anion channel 3)
- ADM (adrenomedullin)
- INPP5E (inositol polyphosphate-5-phosphatase E)
- LZTFL1 (leucine zipper transcription factor like 1)
- OCRL (OCRL inositol polyphosphate-5-phosphatase)
- SST (somatostatin)
- PDE4DIP (phosphodiesterase 4D interacting protein)
- IFT20 (intraflagellar transport 20)
- RPGR (retinitis pigmentosa GTPase regulator)
- TTK (TTK protein kinase)
- CFTR (CF transmembrane conductance regulator)
- CYP1B1 (cytochrome P450 family 1 subfamily B member 1)
- NOS2 (nitric oxide synthase 2)
- CEP290 (centrosomal protein 290)
- CEP41 (centrosomal protein 41)
- CCDC39 (coiled-coil domain 39 molecular ruler complex subunit)
- ODAD2 (outer dynein arm docking complex subunit 2)
- USH1G (USH1 protein network component sans)
- GLI1 (GLI family zinc finger 1)
- TMEM237 (transmembrane protein 237)
- DNAL1 (dynein axonemal light chain 1)
- ARL6 (ARF like GTPase 6)
- KIAA0586 (KIAA0586)
- CEP83 (centrosomal protein 83)
- CLCF1 (cardiotrophin like cytokine factor 1)
- PKD1 (polycystin 1, transient receptor potential channel interacting)
- TRPV4 (transient receptor potential cation channel subfamily V member 4)
- CNTFR (ciliary neurotrophic factor receptor)
- NME8 (NME/NM23 family member 8)
- ODAD3 (outer dynein arm docking complex subunit 3)
- SLURP1 (secreted LY6/PLAUR domain containing 1)
- DNAI2 (dynein axonemal intermediate chain 2)
- ODAD1 (outer dynein arm docking complex subunit 1)
- SORT1 (sortilin 1)
- GNB1 (G protein subunit beta 1)
- DPCD (deleted in primary ciliary dyskinesia homolog (mouse))
